Organism: Rattus norvegicus
Source: miEAA, miRWalk GO mature

microRNAs (1):
rno-miR-144-3p

microRNA set: GO2001275 positive regulation of glucose import in response to insulin stimulus
